Organism: Mus musculus
Source: Mouse Genome Informatics, Mammalian Phenotype annotations of single-gene genotypes

Genes whose perturbation gives this phenotype (1):
- Pou4f3 (POU domain, class 4, transcription factor 3): Pou4f3<tm1Xia>/Pou4f3<tm1Xia> PMID:12585968

Phenotype: absent Deiters cells
absence of the supporting cells of the spiral organ which are attached to the basement membrane and receive the hair cells between their free extremities
Identifier: MP:0004590
Synonyms: absent phalangeal cells
Parent terms: is a abnormal Deiters cell morphology
